# negative regulation of cardiac muscle tissue growth (GO:0055022)

Organism: Rattus norvegicus
Source: miEAA, GO Annotations mature

microRNAs (1):
- rno-miR-25-3p
